GO term: amino acid metabolic process
Species: Gallus gallus
Database: Gene Ontology annotations
Description: The chemical reactions and pathways involving amino acids, carboxylic acids containing one or more amino groups.
Identifier: GO:0006520
Synonyms: cellular amino acid metabolic process; cellular amino acid metabolism
Parent terms: is a primary metabolic process
Child terms with annotated genes: arginine metabolic process (10); aspartate metabolic process (5); glutamate metabolic process (13); amino acid biosynthetic process (37); amino acid catabolic process (78); aromatic amino acid metabolic process (23); branched-chain amino acid metabolic process (18); carnosine metabolic process (3); amino acid activation (44); proteinogenic amino acid metabolic process (113); non-proteinogenic amino acid metabolic process (26)
Aspect: biological process
Evidence codes: IBA biological aspect of ancestor; IEA electronic annotation; ISS sequence or structural similarity

Genes annotated directly (2):
- PM20D1 (peptidase M20 domain containing 1): involved in, IEA; ISS
- ACCS (1-aminocyclopropane-1-carboxylate synthase homolog (inactive)): involved in, IBA

Genes annotated directly: involved in, IEA (16):
ACY1, ASPG, BLOC1S6, CAD, DDC, DIO1, GLDC, GLUD2, GOT1, GOT2, HDC, LOC101747660, OTC, SDSL, SRR, THNSL1

Further genes annotated to more specific terms (170):
A0A8V0XGA7, A0A8V1AAU9, AARS1, AARS2, AARSD1, AASDH, AASS, ABAT, ACADSB, ACAT1, ACMSD, ADI1, AFMID, AGMAT, AGXT, AGXT2, AHCY, AHCYL1, AHCYL2, ALDH18A1, ALDH1A1, ALDH4A1, ALDH5A1, ALDH6A1, ALDH7A1,
AMDHD1, AMT, APIP, ARG2, ASL, ASL1, ASNS, ASNSD1, ASPA, ASRGL1, ASS1, AUH, BCAT1, BCKDHA, BCKDHB, BHMT2, BLMH, BPHL, CARNMT1, CARNS1, CARS, CARS2, CBS, CDO1, CHDSD,
CHST4, CPS1, CRYM, CTH, CTPS1, CYLY, DALRD3, DAO, DARS, DARS2, DBT, DHTKD1, DLD, DPEP1, EARS2, ECHS1, ENOPH1, EPRS, F1NKG5, F1P137, FAH, FARS2, FARSA, FARSB, FOLH1,
GAD1, GAD2, GATB, GATC, GCAT, GCDH, GCLC, GCLM, GCSH, GFPT2, GGH, GLS2, GLUL, GMPS, GPT2, GSL, GSTZ1, HAAO, HAL, HARS1, HARS2, HGD, HIBADH, HIBCH, HMGCL,
HOGA1, HPD, HPDL, IARS, IARS2, IDO2, IL4I1, IVD, KMO, KYNU, LARS, LARS2, LOC101750690, LOC107049913, LOC771456, LRRC47, MAT1A, MCCC1, MCCC2, MCCC2L, MRI1, MTHFD1, MTHFR, MTR, MTRR,
NADSYN1, NARS, NARS2, NMNAT2, NOS1, NOS2, NOS3, PAH, PHGDH, PIPOX, PPAT, PPM1K, PRODH, PRODH2, PSAT1, PSPH, PYCR1, PYCR3, QARS, QRSL1, RARS, RARS2, RIMKLB, SARDH, SARS1,
SARS2, SEPHS1, SEPHS3, SHMT1, SIRT4, SRRL, TARS, TARS2, TARSL2, TDO2, TH, THL, TPH1, TPH2, TTC4, UPB1, UROC1, WARS, YARS, YARS2
